kinase inhibitor activity
Mus musculus, miEAA, miRPathDB GO Molecular function mature

microRNAs (3):
mmu-miR-1a-3p, mmu-miR-206-3p, mmu-miR-222-3p
